RO0317208-000
Homo sapiens, Probes & Drugs

Targets (19):
- CCND1 (cyclin D1): biochemical pActivity 6.05
- CCNE1 (cyclin E1): biochemical pActivity 6.24
- CCNE2 (cyclin E2): biochemical pActivity 6.24
- CDK2 (cyclin dependent kinase 2): biochemical pActivity 6.24
- CDK4 (cyclin dependent kinase 4): biochemical pActivity 6.05
- HSPE1 (heat shock protein family E (Hsp10) member 1): inhibitor; biochemical pActivity 6.32
- PGK1 (phosphoglycerate kinase 1): inhibitor; biochemical pActivity 7.33
- PKM (pyruvate kinase M1/2): inhibitor; biochemical pActivity 5.95
- PRKACA (protein kinase cAMP-activated catalytic subunit alpha): biochemical pActivity 4.79
- PRKCA (protein kinase C alpha): biochemical pActivity 6.72
- PRKCB (protein kinase C beta): biochemical pActivity 6.52
- PRKCD (protein kinase C delta): biochemical pActivity 6.72
- PRKCE (protein kinase C epsilon): biochemical pActivity 6.72
- PRKCG (protein kinase C gamma): biochemical pActivity 6.72
- PRKCH (protein kinase C eta): biochemical pActivity 6.72
- PRKCQ (protein kinase C theta): biochemical pActivity 6.72
- PRKCZ (protein kinase C zeta): biochemical pActivity 6.72
- RAN (RAN, member RAS oncogene family): inhibitor; biochemical pActivity 5.7
- TBK1 (TANK binding kinase 1): biochemical pActivity 6.25
